GO term: regulation of hormone metabolic process
Species: Canis lupus familiaris
Database: Gene Ontology annotations
Description: Any process that modulates the frequency, rate or extent of the chemical reactions and pathways involving any hormone.
Identifier: GO:0032350
Synonyms: regulation of hormone metabolism
Parent terms: is a regulation of hormone levels; is a regulation of metabolic process
Regulates: regulates hormone metabolic process
Child terms with annotated genes: regulation of glucocorticoid metabolic process (3); regulation of aldosterone metabolic process (2); positive regulation of hormone metabolic process (6); regulation of hormone biosynthetic process (8); regulation of thyroid hormone generation (3)
Aspect: biological process
Evidence codes: IEA electronic annotation

Genes annotated directly (2):
- GNB3 (G protein subunit beta 3): involved in, IEA
- TCF7L2 (transcription factor 7 like 2): involved in, IEA

Further genes annotated to more specific terms (13):
STC2, A0A8I3MKX3, GATA3, STUB1, CLCN2, KCNMA1, ARNT, DGKQ, EGR1, H6PD, SLCO1C1, HIF1A, PAX8
